MP_ABNORMAL_IRIS_PIGMENT_EPITHELIUM
Mus musculus, MSigDB 2026.2.Mm, Mammalian Phenotype Ontology

anomaly in the epithelial layer of the iris composed of cells containing pigment granules

Exact source: MP:0005199

Members (6):
Foxc1, Lyst, Gpr143, Foxc2, Col18a1, Trpm3
